Organism: Homo sapiens
Source: Human Phenotype Ontology gene annotations

Genes with this phenotype in their diseases (1):
- RPS19 (ribosomal protein S19): Diamond-Blackfan anemia 1 (OMIM:105650)

Phenotype: Bifid thoracic vertebrae
Identifier: HP:0008437
Parent terms: is a Abnormal vertebral body morphology
